Gene set: external encapsulating structure
Species: Homo sapiens
Database: Harmonizome dataset COMPARTMENTS Text-mining Protein Localization Evidence Scores
Description: A structure that lies outside the plasma membrane and surrounds the entire cell. (Gene Ontology, GO_0030312)
Set type: cellular component
Association: protein-cellular component associations from automated text-mining of biomedical literature
Measurement: association by text-mining

Genes (1028):
LYZ, TLR2, SPG7, MANBA, AGPS, PGLYRP1, TLR4, PGLYRP2, TNF, NOD2, MGAT4C, CAT, ARAF, ALB, CLEC7A, ZP3, MGAM, UGDH, IL1B, LSM4, MYD88, CD79A, SDC1, GALP, NOD1,
FTL, FTH1, LAP3, GALE, CDAN1, GUSB, GLB1, IL31RA, SOD2, PGLYRP4, IL6, PGLYRP3, AGL, MPI, CD4, MN1, USP9X, HSPD1, UCHL3, GLA, FN1, ADSL, CAMP, CHIA, PIR,
LY96, GAPDH, TLR1, ZP2, CSN1S1, DAZAP2, TGDS, DECR1, GCNT4, MIOX, MUC16, TLR6, ACP3, UGP2, GCNT1, CLEC4E, IL10, MEOX2, ALAD, DENND2B, YME1L1, CXCL8, ZP1, MFAP2, ATN1,
GCNT2, ZP4, ALPP, MYB, SIGLEC11, LBP, COMT, HTRA1, ALPL, DNAH8, ALPG, MAP2K1, ESX1, DEFB4A, RNASE7, ALG11, MUC1, TREH, IGHV3-30, SKAP2, NDUFAB1, MRC1, RPL39P5, IL1A, CASD1,
CLEC6A, CHIT1, ENGASE, DMBT1, LGALS7, SGTB, TSPO, IL2, MUC5B, TMEM259, CARD9, OXSM, CLEC3A, DPM1, SUMF2, PLB1, SERPINA4, PAOX, CBS, CLEC2B, C5AR1, DYNLRB1, CLEC10A, DEFB1, CDIPT,
UXS1, EPGN, CSF2, ITGAM, LTF, CCL2, CA8, MBL2, DEFB103A, CD1C, ELF3, KLK15, SHKBP1, CEACAM7, MUC7, CXCL1, SRPX2, JMJD6, HMGA2, TGM1, HK1, PIGN, ITLN1, PTAFR, DEFB103B,
CLPP, MSMO1, RAB3IL1, DEFB126, PPAN, OGA, CSN2, SLC35D2, FCGBP, SYK, HPSE, SLK, CD1B, IL4, CCL3, PLG, CD209, CD1D, CDSN, ICAM1, PIM2, ALLC, GRPEL1, POLR2D, IFNA16,
CWH43, CRP, PTGDR, CES1P1, IL17A, TLR9, RNASEH2A, ALG1, DLL1, LGALS3, HSPA4, KIR2DL3, PRODH, TFPI, ATP2C1, CYP51A1, MPO, DTX4, FXYD1, PGK1, RNASE2CP, SLC5A7, LRBA, CD86, BRIX1,
SEBOX, LOX, NAT1, SELL, ALG5, KLK11, FBXO3, IGHV3-9, KIR2DL1, TGFB1, CPED1, DLK1, YJU2B, F2, INA, CABYR, CD248, NDST1, PTGS2, GDF15, BOLL, G6PD, SEPTIN5, FES, MANEAL,
PROS1, CLPX, MUC4, CTDSP2, VPS11, ITIH2, NELFCD, CTSC, CALM2, CALM3, MPIG6B, CALM1, MLST8, SOD3, ZNF92, GLDN, THBD, SERPINC1, ISYNA1, MUC17, DDO, BTNL2, DEFA1B, EXO1, MOGS,
CXCL2, ST18, GSTA4, MYBL1, RGL4, LPO, SERPINB8, EPHA6, C3, DEFA1, SCRN3, GZMH, RIPK2, GSTA3, CLDN2, GSR, GSTA2, SHC2, CXCL10, GLUL, GSTA1, ACD, ASB14, PIGG, ACTA1,
TFDP3, TYR, AOC3, TRBV5-4, MSRA, ENO1, AMY1C, AMY1A, AMY1B, VWF, ERF, KNG1, GPC1, VEGFA, ACO1, TIGD1, LALBA, APEH, MUC2, CALR, GRPEL2, CLPB, WFDC13, PRF1, IL12B,
LACTB, INS, PGLS, NOS2, ANKRD54, PKDREJ, GYPE, PI3, MTR, GANC, ADH5, PLS1, CD80, PGBD1, TLR5, SDHD, IRAK1, FCN2, MED28, ZG16, ORM2, CTSA, PITX1, TECR, MMP9,
MPL, NONO, ABHD14A, CELSR3, GAPDHS, SEPTIN7, STK38, DAO, GYS2, TPI1, GALT, CD40, MDH1, PDPR, SFTPA1, AMY2A, PIGC, MASP2, GGT1, ASPG, F3, MSLNL, NME2, RDH11, KDELR1,
LPAL2, NFKBIA, LMLN, OMD, CR1, PHOSPHO2, FRMD6, JUN, PLPPR5, UAP1, GPR162, IL4I1, GCN1, MDH2, ACE, SERPINH1, TXN, SIGLEC10, NOS3, TF, HGS, PLA2G1B, MAN1B1, PCK2, GNB1L,
MUC12, MFGE8, ACADS, CROCC, LEMD3, FMN1, ATP12A, CRH, ATP4A, BIN3, FSCB, CTRL, PGAM1, IFI44, TLR10, GPI, SZRD1, PER1, DPAGT1, VAX1, PTPN13, CCNI, PTMS, PPBPP1, PYGL,
SPAG1, CARD17P, GP5, DAND5, NAA20, IRAK2, METTL3, NDUFA5, NOBOX, C1GALT1, EXT1, GBA1, ABO, HSP90AA1, HPX, BSG, TALDO1, NME1-NME2, DYNLT1, NBPF10, SELE, SLC75A1, CD44, SPATA1, ENTPD2,
IFNG, HLA-DRB5, TICAM2, DCD, PLP1, FCGR1A, APCS, OCM, PGM2, SRM, MGA, GH2, ATP6V0A4, FCN3, LTA, SHMT1, TKT, PDC, GYG1, PYGB, PYGM, PPME1, SELP, NT5E, KHDRBS3,
KLK3, AFF3, PTS, GMDS, OCM2, SOCS3, MECOM, KLHL27, CFP, CD14, IFNA1, CD83, RARA, UPRT, CNOT6, SERPINF2, PCK1, HAL, CDR1, KLF10, MLLT1, RORA, HPR, ART5, NACAD,
HEXD, GBA1LP, EFNA5, SERPINB6, TUBA1C, IFT122, GALM, WRNIP1, MAPK14, CNR1, BPI, CYCS, ADGRL4, CADM1, TOX2, LEAP2, GALK1, PGM3, CWC15, SLC25A18, THRB, PRDX1, TREM1, DERA, TTK,
CNOT8, SCP2, GYS1, ASNS, ZNF2, ATAD3C, ASPA, TMPRSS15, ST7, CD40LG, SPTSSB, HP, F12, MSMP, ZBTB48, TNFRSF1A, ARPP21, SLPI, CATSPERB, NAGK, CATSPERG, PKM, PNPT1, FLNC, APOE,
PODXL, ABCG4, ZKSCAN5, ESCO2, IDH2, HMGA1, DNTT, PPP6R2, IGHV3-21, LGALS1, POLI, CCL17, PCSK6, CCR1, GPANK1, PASK, RNASE1, CABIN1, MNS1, CXCL5, CCL20, MUC13, HRK, ACSL1, MUC6,
CXXC5, CFH, GABARAP, CHIC2, SGTA, RPE, ZFP62, ADRA1D, ZMPSTE24, DPEP1, RTCA, ADD1, HTRA3, LIN7A, KCNH8, ARHGAP1, MMUT, STRN, SLC4A11, FOS, STK39, NAGA, NOTO, UNK, NLRP7,
STPG1, ITGA2, PDXK, SLC10A3, MGP, HDAC10, CD69, JRK, KRT24, GULP1, SERPINE1, PRPS1, CELA3A, B4GALT6, GNLY, SLC7A5P2, EPS8L1, ASB1, CCR5, MFRP, PPIG, HSD17B12, MATN3, CD19, TMBIM6,
AKT1, LGALS4, ITGA2B, MRPL58, PHKB, RAC2, ACKR5, RUNX3, GPX1, ODC1, TLR3, LIAS, SSNA1, UBAC1, NMT2, STRADB, SIRPB1, PPCS, EVC, AARS1, TNFAIP6, PKLR, CD6, RNPEP, GARS1,
MAPK8, TP63, CRTAC1, PRR13, GOT1, CNTN2, PPP3R1, ACR, TBCD, PIGM, CD276, CELA1, CAD, IRX5, MLEC, XYLB, CYTH1, POMC, GPX5, TPRG1L, PHGDH, CSHL1, PPA1, MCM8, NSL1,
CCL4, ITIH1, LRG1, NAALADL1, GPX4, CCNC, HMGCR, SPN, SFTPB, MAN2C1, ANXA5, LIF, PEF1, NT5C, TCF20, GCHFR, IL21R, CFHR1, SFMBT1, RFK, EEF1A1, PLEK, CUTA, RNH1, ACO2,
PDSS1, HSPG2, HLA-G, SCARA3, EDF1, HACD3, TNFRSF11A, PLVAP, BIK, PDPN, MSH6, NADK, IRX6, IRX1, ZNF318, POU3F3, FURIN, EXOC6B, IRX3, LSG1, SDHB, PMM2, LECT2, LMBRD1, XYLT2,
BDKRB2, SND1, RPLP1, POU3F2, RBMS2, PANX3, PANX2, TUB, NAT10, HAND2, MUC3A, NMD3, HLA-DQB1, FRY, CTSZ, POLDIP3, EXOC7, CDK2AP1, HABP2, PYCR1, HELLS, KIF15, PCTP, C1QBP, DPT,
LENEP, CYP11B2, ATXN2, NFYB, KIFC1, EBF1, CDH3, OAT, LDLR, PEX1, MCRIP2, LYST, ETFA, PTPRO, UBE2D3, CYP20A1, ZNF135, WTIP, AHCY, AMBP, CYP19A1, PRSS1, ESR1, TAMALIN, FADS2,
TP53INP1, PSMB10, HSPA1B, MPG, PANX1, CDCA4, TNFSF13B, PPP1R15A, PIGY, NHLH2, ENTPD5, PLEKHG4, SPAG9, SP3, CRYGD, PIN1, OVGP1, KCNU1, CEL, CRYGB, PRRC2A, ZFP36, RTN4R, SLC44A2, SPINK2,
SLC6A16, DBI, ARHGEF19, SLC6A9, ERVW-1, SLC6A13, SLC6A12, LTV1, NSUN2, SLC6A14, PLEKHN1, SLC6A18, PCBD1, SLC27A5, SLC6A20, CLTA, SLC6A17, TFF1, CELA3B, SLC6A15, SLC6A11, SLC6A5, SLC6A8, DBT, ETFB,
DAZL, SUGP1, KDM5A, PTCH1, CPN1, IZUMO1, RPS9, BLOC1S6, IMPG2, ST3GAL1, SULT4A1, GNPDA1, CEACAM1, LAX1, USP4, PLAT, GPD1, PSMA1, MUC20, MINPP1, STAB2, PIDD1, PROCR, GCH1, PRCC,
SLC6A3, NME3, NDUFS2, CEACAM6, PDZK1IP1, TREM2, SI, PSMC5, ADAM15, CLEC4M, NME4, ANTXR2, SELPLG, ISG15, ISX, PMM1, HIP1R, SLC6A19, PRG4, ST3GAL2, PERP, SAG, AXIN2, TEX101, MUC15,
NDST2, MPEG1, HYAL2, RRBP1, CXCL11, CD82, ANXA13, TG, COL5A1, ADAM9, FZR1, HM13, COX5A, AQP10, SLC6A6, ANGPT2, CHST11, CPSF3, ADAMTS3, TXN2, CPLX1, CPLX2, ANTXR1, DCSTAMP, VPS4B,
ITIH3, PER2, STIP1, ACRV1, AK2, NT5C1A, IGHG1, PPARGC1B, CLINT1, ALDOC, ADAMTS2, RXRA, CATSPER1, MSX1, CHRM3, TPX2, PEBP1, ALDOB, MSMB, GH1, BCAN, INVS, MLANA, P4HTM, PRPS2,
CD52, CP, ANOS1, RPTOR, ANXA6, CHRM2, CHL1, SPDEF, ISL1, ALDOA, EIF2AK3, SDC2, UBA1, FBN2, PHF12, CDK7, UGT1A3, ESAM, CALCOCO2, RHEB, KDR, TERF1, EFHC1, HSPA1A, SDHA,
RBSN, CXADR, ACSS2, LCAT, MBTPS1, UGT1A7, UGT1A10, UGT1A4, UGT1A8, UGT1A5, AMD1, DDX21, BEND3, UGT1A9, IRF6, PRB3, MMAA, COL3A1, ST3GAL4, TECTA, C1S, SIX4, SEC13, KRT86, PPP1R12A,
MAML2, SYNPO, MAP4, VIP, SNRPA, ELP1, BTF3, HADH, HAND1, STAP2, STOM, CHST3, GRN, COPS5, ALDH2, SLC6A2, VDAC2, ANGPT1, LRP5, PNP, UGT1A1, TYRP1, ITIH4, AKT2, HBA1,
CDC14A, LCT, OR6B2, ARL14, HBA2, MT-ATP8, MNX1, TCIRG1, CNTN3, ENTPD8, SST, AGA, HSD11B2, FDFT1, DCT, TCHH, PLA2G2A, PFKM, MMP2, AMPH, AAK1, REN, PWP1, PGAM2, PFN1,
CKAP2, ALDH18A1, KRT10, AVP, SULF1, DHPS, TMED7, CXCL9, MATK, FGF1, PCNA, NAA25, AGR2, CD163, LGALS12, CXCR5, ATP6V0A2, POLG, LSM12, ICAM3, HEXB, SNN, MGAT5, MSL3, ABCA2,
HLA-B, EML1, WNT3A
